BL4941 (TRIM3)
Homo sapiens, Harmonizome dataset NURSA Protein Complexes

Set type: protein complex
Association: protein-protein complex associations by identification of protein in complex recovered using IP-MS
Measurement: protein complex by immuno-precipitation followed by mass spectrometry

Genes (210):
ABCA13, ACTB, ACTC1, ACTG1, ACTG2, AHCTF1, ALYREF, ANLN, ANXA2, API5, ARHGEF1, ARID2, ATAD5, ATR, B4GALT4, BLM, BUD13, C4B, CCAR2, CCDC97, CCNK, CCT2, CCT3, CCT4, CCT6A,
CDK9, CKAP5, CLINT1, CLTC, CLUH, CNOT1, COPZ1, CPAP, CUL2, DBT, DDIT4, DDX17, DDX19A, DDX39A, DDX3X, DDX3Y, DDX46, DDX5, DDX52, DIDO1, DKC1, DLAT, DLD, DLST, DMAP1,
DNM2, DOCK7, DSP, DYNC1H1, DYRK1A, EEF1A1, EEF1A2, EIF4A1, EIF4A3, ELF1, FASN, FDFT1, FLG2, FNBP4, GATAD2B, GCN1, GHSR, GTF2H2B, GTF2I, GTF2IRD1, GTF3C3, GTF3C5, HCFC1, HDLBP, HEATR1,
HELLS, HNRNPA1, HNRNPA2B1, HNRNPA3, HNRNPK, HNRNPM, HNRNPU, HSP90AA1, HSP90AB1, HSPA1B, HSPA1L, HSPA2, HSPA5, HSPA6, HSPA8, HSPB1, HUWE1, IGFBP3, IPO5, IQGAP1, KBTBD6, KBTBD7, KIF13A, KIF23, KIF2C,
KIFC1, KPNA1, KPNB1, LMNA, MAD1L1, MAGED2, MATR3, MED1, MFAP1, MIDEAS, MKI67, MSH2, MSH6, MTA1, NACC1, NAT10, NDRG1, NELFB, NOLC1, NONO, NPM1, NUMA1, NUP153, OGDH, OGDHL,
PARP1, PBRM1, PCBP1, PCBP2, PCBP3, PDHA1, PDHB, PDHX, PHF8, POLDIP3, POLR1A, POLR1B, POLR3C, PPP1CB, PRC1, PRPF40A, PRPF6, PRPF8, PTBP1, PUF60, RACGAP1, RAD50, RANBP2, RANGAP1, RAVER1,
RBBP7, RBM25, RFC1, RFC2, RFC3, RFC4, RFC5, RGPD8, RIF1, RPA2, RPRD2, RPS3, RPS4Y1, RUVBL1, RUVBL2, SCAF4, SEPTIN9, SFPQ, SLTM, SMARCA4, SMARCA5, SMC1A, SMC3, SNRNP200, SNRPA1,
SRRM2, TARDBP, TBL3, TCOF1, TJP1, TJP2, TNPO2, TOP2A, TOP2B, TPR, TPX2, TRIM28, TRIM3, TRIP13, TUBA1B, TUBA1C, TUBA3E, TUBB, TUBB2A, TUBB4B, TUBB6, TUBB7P, U2AF1, UBA1, UBA52,
UBTF, USP34, VIM, WIZ, WRNIP1, WTAP, XPO1, XRCC5, YWHAQ, ZNF789
